# rheumatoid arthritis

Organism: Mus musculus
Source: Mouse Genome Informatics, Mammalian Phenotype annotations of single-gene genotypes

an autoimmune response that primarily affects connective tissue; it also results in chronic inflammation of the joints, especially of the hands and feet and may also cause inflammation of the tissue around the joints, as well as other organs in the body

Genes whose perturbation gives this phenotype (6):
- Il1rn (interleukin 1 receptor antagonist): Il1rn<tm1Nick>/Il1rn<tm1Nick> PMID:15086551; Il1rn<tm1Yiw>/Il1rn<tm1Yiw> PMID:19144317
- Il6st (interleukin 6 signal transducer): Il6st<tm1Thir>/Il6st<tm1Thir> PMID:12370259
- Ptger4 (prostaglandin E receptor 4 (subtype EP4)): Ptger4<tm1Bhk>/Ptger4<tm1Bhk> PMID:12208866
- Ptpn6 (protein tyrosine phosphatase, non-receptor type 6): Ptpn6<me-v>/Ptpn6<me-v> PMID:7840851
- Tnf (tumor necrosis factor): Tnf<tm2Gkl>/Tnf<tm2Gkl> PMID:10204494; Tnf<tm2Gkl>/Tnf<+> PMID:10204494; Tnf<tm1Gkl>/Tnf<tm2Gkl> PMID:10204494; 2 more
- Zap70 (zeta-chain (TCR) associated protein kinase): Zap70<m1Saka>/Zap70<m1Saka> PMID:14647385

Identifier: MP:0003561
Synonyms: osteoarthrosis deformans
Parent terms: is a autoimmune response; is a autoimmune arthritis
